aortic valve disease 2
Rattus norvegicus, Alliance of Genome Resources disease annotations

A bicuspid aortic valve disease that has material basis in heterozygous mutation in the SMAD6 gene on chromosome 15q22.

Identifier: DOID:0080334
Synonyms: AOVD2; bicommissural aortic valve
Parent terms: is a autosomal dominant disease; is a bicuspid aortic valve disease
Evidence codes: IEA electronic annotation

Associated genes (5):
- Mmp2 (matrix metallopeptidase 2): marker via orthology, IEA based on MMP2 (Hsa)
- Smad6 (SMAD family member 6): implicated via orthology, IEA based on SMAD6 (Hsa)
- Lmna (lamin A/C): marker via orthology, IEA based on LMNA (Hsa)
- Nkx2-5 (NK2 homeobox 5): implicated via orthology, IEA based on NKX2-5 (Hsa)
- Fto (FTO, alpha-ketoglutarate dependent dioxygenase): implicated via orthology, IEA based on FTO (Hsa)
